Organism: Bos taurus
Source: Gene Ontology annotations
Aspect: biological process
Evidence codes: IEA electronic annotation; ISS sequence or structural similarity

Genes annotated directly (2):
- ARPIN (actin related protein 2/3 complex inhibitor): involved in, ISS
- KANK1 (KN motif and ankyrin repeat domains 1): involved in, IEA

GO term: negative regulation of lamellipodium morphogenesis
Any process that stops, prevents or reduces the frequency, rate or extent of lamellipodium morphogenesis.
Identifier: GO:2000393
Parent terms: is a negative regulation of developmental process; is a negative regulation of lamellipodium organization; is a regulation of lamellipodium morphogenesis
Regulates: negatively regulates lamellipodium morphogenesis
